Relations of Homo sapiens DMRTC2 in MSigDB transcription factor motif sets, through Pathway Commons

DMRTC2 has its expression controlled by FOXM1; SP1.